Organism: Rattus norvegicus
Source: Rat Genome Database disease ontology annotations
Evidence codes: ISO sequence orthology; ISS sequence or structural similarity

Genes annotated directly (2):
- Col4a1 (collagen type IV alpha 1 chain): ISO from ClinVar PMID:16159887; ISO from CTD PMID:23225343; ISS from MouseDO
- Col4a2 (collagen type IV alpha 2 chain): ISO from CTD; ISO PMID:26708157

Further genes annotated to more specific terms (1):
- Col4a4 (collagen type IV alpha 4 chain)

Disease: porencephaly
A brain disease that is characterized by encephalomalacia and cystic brain lesions.
Identifier: DOID:0060263
Synonyms: ADT1P; congenital porencephaly; developmental porencephaly; encephaloclastic porencephaly; familial porencephalic white matter disease; Familial Porencephaly
Parent terms: is a microcephaly; is a Malformations of Cortical Development, Group III
Child terms with annotated genes: autosomal dominant brain small vessel disease 2A (2)
